NONMMUG004900
Mus musculus, miEAA, NPInter mature

microRNAs (4):
- mmu-miR-188-5p
- mmu-miR-339-5p
- mmu-miR-500-3p
- mmu-miR-7061-3p
